Gene set: Mesenchymal Stem cell:Peripheral Blood
Species: Homo sapiens
Database: Enrichr library CellMarker Augmented 2021
Set type: marker genes of a cell type
Resource: http://biocc.hrbmu.edu.cn/CellMarker/

Genes (100):
MMP14, HSPG2, EFEMP2, NRP1, VWF, SOX17, MYL9, MYCT1, SSC5D, TPM2, TM4SF1, DAB2, TGFB1I1, SPARC, GSN, ISLR, TIE1, C1R, CDH5, PDGFRB, MMP2, ERG, FABP4, MMRN2, ITGA5,
TEK, PEAR1, LUM, EHD2, ADGRL4, FAP, ECSCR, PLSCR4, CD34, TGM2, CLEC3B, IGFBP7, ECM1, MGP, FMOD, ACTA2, MSRB3, COL15A1, ITGB1, RHOJ, COX7A1, EMP1, ENG, TGFBI, COL3A1,
FBN1, SERPINE1, PODN, IL1R1, SRPX2, COL1A2, EPAS1, COL6A3, MMP19, TAGLN, COL4A1, ACVRL1, EMILIN1, PLAC9, C1S, ESM1, CLEC14A, MRGPRF, COPZ2, TNS2, ITGBL1, ROBO4, MEDAG, ABI3BP, GNG11,
OLFML2B, DPT, CFH, LTBP2, LAMA4, BGN, HTRA3, CTSB, TNS1, COL6A2, NNMT, AFAP1L1, C1QTNF5, CYBRD1, TGFBR2, LRRC32, ADGRA2, CD248, MFAP4, HSPB6, DCN, ADGRF5, POSTN, CCL2, THBS1
